positive regulation of T cell apoptotic process (GO:0070234)
Rattus norvegicus, miEAA, GO Annotations indirect mature

microRNAs (4):
- rno-miR-221-5p
- rno-miR-222-3p
- rno-miR-24-3p
- rno-miR-221-3p
